Pathway: altered phosphatidylinositol 3-kinase signaling pathway
Species: Rattus norvegicus
Database: Rat Genome Database Pathway Ontology annotations
Identifier: PW:0000621
Parent terms: is a phosphatidylinositol 3-kinase signaling pathway; is a altered signaling pathway involving second messengers
Child terms with annotated genes: altered phosphatidylinositol 3-kinase class I signaling pathway (5)
Evidence codes: ISO sequence orthology

Genes annotated directly (2):
- Pik3ca (phosphatidylinositol-4,5-bisphosphate 3-kinase, catalytic subunit alpha): ISO PMID:23759327
- Pten (phosphatase and tensin homolog): ISO PMID:23759327

Further genes annotated to more specific terms (3):
- Akt1 (AKT serine/threonine kinase 1)
- Akt2 (AKT serine/threonine kinase 2)
- Akt3 (AKT serine/threonine kinase 3)
